Organism: Homo sapiens
Source: miEAA, NPInter mature

microRNAs (13):
hsa-miR-106a-3p hsa-miR-145-3p hsa-miR-149-3p hsa-miR-199a-5p hsa-miR-199b-5p hsa-miR-3064-3p hsa-miR-3129-5p hsa-miR-3167 hsa-miR-409-5p hsa-miR-490-3p hsa-miR-5195-3p hsa-miR-532-3p hsa-miR-6504-3p

microRNA set: CTD-2555O16.2
